Organism: Mus musculus
Source: CellMarker 2.0
Tissue: Bone
Condition: normal

Marker genes (7):
- Cd44 (CD44 antigen): experiment (PMID 24409152)
- Eng (endoglin): reported as CD105; experiment (PMID 24409152)
- Fgfr3 (fibroblast growth factor receptor 3): experiment (PMID 25036031, 30073722)
- Itga5 (integrin alpha 5 (fibronectin receptor alpha)): experiment (PMID 24409152)
- Itgb1 (integrin beta 1 (fibronectin receptor beta)): reported as CD29; experiment (PMID 24409152)
- Itgb3 (integrin beta 3): reported as CD61; experiment (PMID 26472818)
- Ly6a (lymphocyte antigen 6 family member A): reported as Sca-1; experiment (PMID 24409152)

Cell type: Stem cell, Bone
Cell Ontology: CL:0000034
Papers: CD13 promotes mesenchymal stem cell-mediated regeneration of ischemic muscle. Frontiers in physiology 2014 (PMID 24409152) | Transforming growth factor-beta1 (TGF-beta1) induces mouse precartilaginous stem cell proliferation through TGF-beta receptor II (TGFRII)-Akt-beta-catenin signaling. International journal of molecular sciences 2014 (PMID 25036031) | Unique Features of Cortical Bone Stem Cells Associated With Repair of the Injured Heart. Circulation research 2015 (PMID 26472818) | Transforming growth factor-beta1 (TGF-beta1) induces mouse precartilaginous stem cell differentiation through TGFRII-CK1epsilon-beta-catenin signalling. International journal of experimental pathology 2018 (PMID 30073722)
